Organism: Danio rerio
Source: Alliance of Genome Resources disease annotations
Evidence codes: IEA electronic annotation

Associated genes (1):
- zgc:172295 (zgc:172295): implicated via orthology, IEA based on GK (Hsa), Gk (Mmu), Gk1 (Dme), Gk2 (Dme), R11F4.1 (Cel)

Disease: glycerol kinase deficiency
An inherited metabolic disorder characterized_by wide range of phenotypic variability; patients can have severe metabolic and CNS abnormalities, while others possess hyperglycerolemia and glyceroluria with no other apparent phenotype and that has material basis in mutation in the GK gene on chromosome Xp21.
Identifier: DOID:0060363
Synonyms: DEFICIENCY OF GLYCEROL KINASE; GK1 deficiency; GKD; GK deficiency; hyperglycerolemia
Parent terms: is a carbohydrate metabolic disorder
